# regulation of sperm capacitation

Organism: Bos taurus
Source: Gene Ontology annotations
Aspect: biological process
Evidence codes: IBA biological aspect of ancestor

Any process that modulates the frequency, rate or extent of sperm capacitation.

Genes annotated directly (1):
- LOC522334 (T-complex protein 11 X-linked protein 2): involved in, IBA

Further genes annotated to more specific terms (7):
- TMPRSS12 (transmembrane serine protease 12)
- BSP1 (binder of sperm 1)
- LOC100847317 (binder of sperm protein homolog 1)
- BSP5 (binder of sperm 5)
- ELSPBP1 (epididymal sperm binding protein 1)
- BSP3 (binder of sperm 3)
- LOC100299268 (seminal plasma protein A3)

Identifier: GO:1902490
Parent terms: is a regulation of multicellular organismal process; is a regulation of cell maturation; is a regulation of reproductive process
Regulates: regulates sperm capacitation
Child terms with annotated genes: positive regulation of sperm capacitation (7)
